microRNA set: negative regulation of immature T cell proliferation in thymus (GO:0033088)
Species: Mus musculus
Database: miEAA, GO Annotations indirect mature

microRNAs (4):
mmu-miR-106b-5p mmu-miR-17-5p mmu-miR-20a-5p mmu-miR-615-5p
